GO term: cerebral cortex GABAergic interneuron differentiation
Species: Sus scrofa
Database: Gene Ontology annotations
Description: The process in which a relatively unspecialized cell acquires specialized features of a GABAergic interneuron residing in the cerebral cortex.
Identifier: GO:0021892
Parent terms: is a cerebral cortex neuron differentiation; is a GABAergic neuron differentiation
Aspect: biological process
Evidence codes: IEA electronic annotation

Genes annotated directly (1):
- ASCL1 (achaete-scute family bHLH transcription factor 1): involved in, IEA
